# TG(20:3n6/22:5(7Z,10Z,13Z,16Z,19Z)/22:4(7Z,10Z,13Z,16Z))

Organism: Homo sapiens
Source: Harmonizome dataset HMDB Metabolites of Enzymes
Set type: metabolite
Association: protein-metabolite associations by manual literature curation
Measurement: association by literature curation

Genes (34):
- P4HB (prolyl 4-hydroxylase subunit beta)
- LPL (lipoprotein lipase)
- PNPLA4 (patatin like domain 4, phospholipase and triacylglycerol lipase)
- APOA4 (apolipoprotein A4)
- CPT2 (carnitine palmitoyltransferase 2)
- PNPLA3 (patatin like domain 3, 1-acylglycerol-3-phosphate O-acyltransferase)
- MOGAT3 (monoacylglycerol O-acyltransferase 3)
- CPT1B (carnitine palmitoyltransferase 1B)
- CETP (cholesteryl ester transfer protein)
- LIPA (lipase A, lysosomal acid type)
- LIPC (lipase C, hepatic type)
- CD36 (CD36 molecule (CD36 blood group))
- MOGAT2 (monoacylglycerol O-acyltransferase 2)
- DGAT1 (diacylglycerol O-acyltransferase 1)
- LIPG (lipase G, endothelial type)
- CPT1A (carnitine palmitoyltransferase 1A)
- DGAT2 (diacylglycerol O-acyltransferase 2)
- LIPF (lipase F, gastric type)
- APOA1 (apolipoprotein A1)
- PNLIPRP2 (pancreatic lipase related protein 2 (gene/pseudogene))
- LIPE (lipase E, hormone sensitive type)
- MOGAT1 (monoacylglycerol O-acyltransferase 1)
- APOB (apolipoprotein B)
- APOA5 (apolipoprotein A5)
- PNLIPRP1 (pancreatic lipase related protein 1)
- MGLL (monoglyceride lipase)
- PLB1 (phospholipase B1)
- SLC27A1 (solute carrier family 27 member 1)
- MTTP (microsomal triglyceride transfer protein)
- APOE (apolipoprotein E)
- CES1 (carboxylesterase 1)
- CEL (carboxyl ester lipase)
- APOC3 (apolipoprotein C3)
- PNLIP (pancreatic lipase)

Link: http://www.hmdb.ca/metabolites/HMDB53980
